# Cataract posterior polar 3

Organism: Homo sapiens
Source: Enrichr library Rare Diseases GeneRIF Gene Lists
Set type: genes associated with a disease
Resource: https://www.ncbi.nlm.nih.gov/gene/about-generif

Genes (10):
CRYBB2 CRYGD CRYBA1 MIP CHMP4B PITX3 PAX6 CRYAB MIR181A1 GJA3
